GO term: CAAX-protein geranylgeranyltransferase complex
Species: Drosophila melanogaster
Database: Gene Ontology annotations
Description: A heterodimeric enzyme, composed of an alpha and a beta subunit. Participates in the post-translational C-terminal modification of several small GTPases, allowing their targeting to the membrane.
Identifier: GO:0005953
Parent terms: is a intracellular protein-containing complex; is a transferase complex
Aspect: cellular component
Evidence codes: IBA biological aspect of ancestor; IEA electronic annotation

Genes annotated directly (2):
- betaggt-I (beta subunit of type I geranylgeranyl transferase): part of, IEA; IBA
- Fnta (Farnesyl transferase alpha subunit): part of, IBA
